microRNA set: unfolded protein binding
Species: Homo sapiens
Database: miEAA, miRPathDB GO Molecular function mature

microRNAs (12):
hsa-miR-149-5p, hsa-miR-16-5p, hsa-miR-18a-5p, hsa-miR-3148, hsa-miR-324-3p, hsa-miR-331-3p, hsa-miR-5197-3p, hsa-miR-598-3p, hsa-miR-615-3p, hsa-miR-625-3p, hsa-miR-875-3p, hsa-miR-93-3p
